# denitrification pathway

Organism: Pseudomonas aeruginosa PAO1
Source: Gene Ontology annotations
Aspect: biological process
Evidence codes: IEA electronic annotation

The reduction of nitrate to dinitrogen by four reduction reactions: nitrate reduced to nitrite, then to nitric oxide, then to nitrous oxide, and finally to dinitrogen.

Genes annotated directly (3):
- nosZ (nitrous-oxide reductase): involved in, IEA
- norB (nitric oxide reductase subunit B): involved in, IEA
- napC (cytochrome C protein NapC): involved in, IEA

Identifier: GO:0019333
Parent terms: is a nitrogen cycle metabolic process
